# Leukocyte adhesion deficiency type 1

Organism: Homo sapiens
Source: Enrichr library DisGeNET
Set type: genes associated with a disease
Resource: https://www.disgenet.org

Genes (58):
- EPHB2 (EPH receptor B2)
- VIM (vimentin)
- PIK3CD (phosphatidylinositol-4,5-bisphosphate 3-kinase catalytic subunit delta)
- MIR326 (microRNA 326)
- CXCL8 (C-X-C motif chemokine ligand 8)
- MEG3 (maternally expressed 3)
- E2F3 (E2F transcription factor 3)
- SP1 (Sp1 transcription factor)
- MIRLET7C (microRNA let-7c)
- ITGAL (integrin subunit alpha L)
- UCN3 (urocortin 3)
- MIR200B (microRNA 200b)
- TERF2IP (TERF2 interacting protein)
- HOTAIR (HOX transcript antisense RNA)
- VCAM1 (vascular cell adhesion molecule 1)
- GNE (glucosamine (UDP-N-acetyl)-2-epimerase/N-acetylmannosamine kinase)
- RASGRP2 (RAS guanyl releasing protein 2)
- LTBR (lymphotoxin beta receptor)
- NOTCH1 (notch receptor 1)
- HDAC1 (histone deacetylase 1)
- LAD1 (ladinin 1)
- MAP2K1 (mitogen-activated protein kinase kinase 1)
- KRAS (KRas proto-oncogene, GTPase)
- SLC2A14 (solute carrier family 2 member 14)
- SOS1 (SOS Ras/Rac guanine nucleotide exchange factor 1)
- RASGRP1 (RAS guanyl releasing protein 1)
- SFRP1 (secreted frizzled related protein 1)
- PIK3CA (phosphatidylinositol-4,5-bisphosphate 3-kinase catalytic subunit alpha)
- MIR214 (microRNA 214)
- PIK3CB (phosphatidylinositol-4,5-bisphosphate 3-kinase catalytic subunit beta)
- MIR451A (microRNA 451a)
- IGHG3 (immunoglobulin heavy constant gamma 3 (G3m marker))
- COL4A5 (collagen type IV alpha 5 chain)
- RET (ret proto-oncogene)
- TP53 (tumor protein p53)
- SLC2A3 (solute carrier family 2 member 3)
- MAPK1 (mitogen-activated protein kinase 1)
- ITGB2 (integrin subunit beta 2)
- MIR409 (microRNA 409)
- RASGRF1 (Ras protein specific guanine nucleotide releasing factor 1)
- EGFR (epidermal growth factor receptor)
- PIK3CG (phosphatidylinositol-4,5-bisphosphate 3-kinase catalytic subunit gamma)
- BCL2L1 (BCL2 like 1)
- AKT1 (AKT serine/threonine kinase 1)
- RABGEF1 (RAB guanine nucleotide exchange factor 1)
- PR@
- MIR650 (microRNA 650)
- SLC2A10 (solute carrier family 2 member 10)
- ATG12 (autophagy related 12)
- FERMT3 (FERM domain containing kindlin 3)
- CDKN2B-AS1 (CDKN2B and CDKN2A antisense cis and trans regulatory RNA 1)
- SUZ12 (SUZ12 polycomb repressive complex 2 subunit)
- LINC01133 (long independently transcribed non-coding RNA 1133)
- HGF (hepatocyte growth factor)
- IL17A (interleukin 17A)
- RAP1A (RAP1A, member of RAS oncogene family)
- ARHGEF1 (Rho guanine nucleotide exchange factor 1)
- COL17A1 (collagen type XVII alpha 1 chain)
